# RGS9

Organism: Homo sapiens
Source: Enrichr library Enrichr Submissions TF-Gene Coocurrence
Set type: genes that most often occur with a transcription factor in gene lists submitted by users
Resource: http://amp.pharm.mssm.edu/Enrichr

Genes (299):
ABCA1, ABI3BP, ABLIM1, ABLIM2, ACE, ACTN2, ADCY5, ADORA2A, ADRA2A, AFF3, AHNAK, AKAP12, ALCAM, ALDH1A1, ANK1, ANK3, ANKS1B, ANXA1, ARC, ARL4C, ARRDC4, ATP2A3, ATP2B2, ATP2B4, ATP8A1,
AURKB, BCL11B, BHLHE40, BMPER, CA2, CACNA1A, CACNA2D3, CADM1, CADPS2, CAMK2B, CAMK2N1, CAMK4, CCL2, CCN2, CCND2, CD200, CD44, CD74, CD9, CDC42EP3, CDH13, CDH4, CDHR1, CDKN1A, CELSR1,
CHD6, CHEK2, CLU, COCH, COL1A1, COL5A1, CORO2B, CPA4, CPE, CPM, CPNE5, CTTNBP2, CX3CL1, CXCL10, CXCL12, CXCR4, CYP26B1, DACH1, DDC, DDIT4, DDIT4L, DDR2, DGKB, DLC1, DLG2,
DOCK4, DPYSL2, DRD2, DUSP1, DUSP4, DUSP6, EDNRB, EGR1, EGR2, EGR3, ELMO1, EMP2, ENC1, ENPP2, EPAS1, EPHX1, ETV1, ETV5, FAM107A, FANCA, FBLN5, FBXO32, FGFR1, FGFR2, FN1,
FOS, FOSB, FRY, FST, FXYD6, FZD9, GAP43, GAS7, GASK1B, GJA1, GNAO1, GNG2, GNG4, GNG7, GPM6A, GPRIN3, GRIK2, GSN, GUCY1A1, HAP1, HECA, HHAT, HLF, HOOK1, HOOK2,
HOPX, ID2, ID3, ID4, IER3, IGFBP3, IGFBP4, IGFBP5, IGFBP6, INF2, INHBA, IQGAP2, ITGA6, ITM2C, ITPR1, JUN, JUNB, KALRN, KCNAB1, KCNB1, KCNH1, KCNMA1, KCNN3, KIF5C, KIT,
LGALS12, LGALSL, LHFPL3, LMO2, LOXL2, LPAR1, LPL, LRIG1, LRRN3, MAF, MAMDC2, MAP2, MATN2, MEIS1, MEIS2, MGLL, MLF2, MME, MRTFA, MT2A, MYLK, MYO5B, NAV2, NCALD, NCAM1,
NCOA3, NEBL, NEGR1, NPPC, NR4A1, NR4A2, NRCAM, NREP, NRP2, NT5E, NTM, NTRK2, PAM, PCDH7, PCDHB16, PCP4, PCSK1, PDE10A, PDE1B, PDE2A, PDE4B, PDE5A, PDE7B, PDZD2, PENK,
PER1, PHACTR1, PLCB1, PLK2, PLPP3, PLXNA2, PLXND1, PMEPA1, PMP22, POLR2D, PPP1R16B, PPP1R1A, PPP1R1B, PRDM1, PRG2, PRKCB, PRKCSH, PRSS23, PRUNE2, PTGS1, PTGS2, PTP4A3, PXDN, QPCT, RAB3B,
RAP1GAP, RAP1GAP2, RARB, RASD2, RASGEF1A, RASGRP1, RASGRP2, RCAN2, RGS16, RGS2, RGS4, ROBO1, RORA, RXRG, RYR1, RYR3, SATB1, SCG2, SCN3A, SCN4B, SEMA3C, SEMA5A, SEMA6D, SEMA7A, SERPINB8,
SERPINE2, SGK1, SH3RF2, SHISA2, SLC1A2, SLC4A4, SLC6A6, SLC7A11, SLC8A1, SMIM29, SMPD3, SOCS2, SORBS1, SORCS2, SORL1, SOX5, SPP1, SULF1, SULF2, SYNDIG1L, SYNE1, SYNM, SYT1, TAC1, TENM4,
TENT5C, TESC, TGFBR3, THBD, THBS1, TIMP3, TINAGL1, TLE2, TMEM158, TMOD1, TNC, TNFAIP3, TNS1, TOX, TRAF3, TRIM9, TRPM2, TSPAN2, TSPAN7, TXNIP, VAT1L, VCAM1, VCAN, VSIG2
